# EGLN1

Organism: Homo sapiens
Source: miEAA, miRTarBase mature

microRNAs (26):
hsa-miR-548at-5p, hsa-miR-4791, hsa-miR-5692a, hsa-miR-892c-3p, hsa-miR-943, hsa-miR-335-5p, hsa-miR-203a-3p, hsa-miR-3129-3p, hsa-miR-4529-5p, hsa-miR-548az-5p, hsa-miR-452-5p, hsa-miR-522-3p, hsa-miR-3646, hsa-miR-5583-5p, hsa-miR-3118, hsa-miR-3187-3p, hsa-miR-3201, hsa-miR-548n, hsa-miR-21-5p, hsa-miR-4790-3p, hsa-miR-4694-3p, hsa-miR-548t-5p, hsa-miR-224-3p, hsa-miR-134-5p, hsa-miR-4676-3p,
hsa-miR-296-3p
